Organism: Mus musculus
Source: miEAA, miRTarBase mature

microRNAs (17):
- mmu-miR-466f
- mmu-miR-466m-5p
- mmu-miR-340-5p
- mmu-let-7b-5p
- mmu-miR-466n-5p
- mmu-miR-17-5p
- mmu-miR-3065-5p
- mmu-miR-466l-5p
- mmu-miR-669m-5p
- mmu-miR-466i-5p
- mmu-miR-466h-5p
- mmu-miR-466k
- mmu-miR-136-5p
- mmu-miR-210-3p
- mmu-miR-466d-5p
- mmu-miR-466j
- mmu-miR-31-5p

microRNA set: Dmd
